regulation of intracellular steroid hormone receptor signaling pathway (GO:0033143)
Mus musculus, miEAA, GO Annotations indirect mature

microRNAs (14):
- mmu-miR-3090-5p
- mmu-miR-133a-3p
- mmu-miR-29a-3p
- mmu-miR-29b-3p
- mmu-miR-1a-3p
- mmu-miR-362-3p
- mmu-miR-494-3p
- mmu-miR-15a-5p
- mmu-miR-329-3p
- mmu-miR-18a-5p
- mmu-miR-3065-5p
- mmu-miR-466i-3p
- mmu-miR-346-3p
- mmu-miR-362-5p
